regulation of mitochondrial membrane permeability
Schizosaccharomyces pombe, Gene Ontology annotations

Any process that modulates the frequency, rate or extent of the passage or uptake of molecules by the mitochondrial membrane.

Identifier: GO:0046902
Synonyms: regulation of transport across mitochondrial membrane
Parent terms: is a regulation of membrane permeability
Aspect: biological process
Evidence codes: IBA biological aspect of ancestor

Genes annotated directly (1):
- anc1 (ATP:ADP antiporter Anc1): involved in, IBA
